Cell type: Lacrimal gland germ epithelial cell, Lacrimal gland
Species: Mus musculus
Database: CellMarker 2.0
Papers: Cytokeratin expression in mouse lacrimal gland germ epithelium. Experimental eye research 2015 (PMID 26658712)
Tissue: Lacrimal gland
Condition: normal

Marker genes (1):
- Krt15 (keratin 15): experiment (PMID 26658712)
